Organism: Dictyostelium discoideum
Source: Gene Ontology annotations
Aspect: cellular component
Evidence codes: IDA direct assay; IEA electronic annotation

Genes annotated directly (27):
- abpB (34 kDa actin-binding protein): located in, IDA PMID:28074884
- act1 (hypothetical protein): located in, IDA PMID:28074884; IEA
- act10 (hypothetical protein): located in, IDA PMID:28074884; IEA
- act11 (hypothetical protein): located in, IDA PMID:28074884; IEA
- act12 (hypothetical protein): located in, IDA PMID:28074884; IEA
- act13 (hypothetical protein): located in, IDA PMID:28074884; IEA
- act14 (hypothetical protein): located in, IDA PMID:28074884; IEA
- act15 (hypothetical protein): located in, IDA PMID:28074884; IEA
- act16 (hypothetical protein): located in, IDA PMID:28074884; IEA
- act17 (hypothetical protein): located in, IEA
- act19 (hypothetical protein): located in, IDA PMID:28074884; IEA
- act2 (hypothetical protein): located in, IDA PMID:28074884; IEA
- act20 (hypothetical protein): located in, IDA PMID:28074884; IEA
- act21 (hypothetical protein): located in, IDA PMID:28074884; IEA
- act22 (hypothetical protein): located in, IDA PMID:28074884; IEA
- act24 (hypothetical protein): located in, IEA
- act3 (hypothetical protein): located in, IDA PMID:28074884; IEA
- act4 (hypothetical protein): located in, IDA PMID:28074884; IEA
- act5 (hypothetical protein): located in, IDA PMID:28074884; IEA
- act6 (hypothetical protein): located in, IDA PMID:28074884; IEA
- act7 (hypothetical protein): located in, IDA PMID:28074884; IEA
- act8 (hypothetical protein): located in, IDA PMID:28074884; IEA
- act9 (hypothetical protein): located in, IDA PMID:28074884; IEA
- cofA (hypothetical protein): located in, IDA PMID:28074884
- corA (WD-40 repeat-containing protein): located in, IDA PMID:28074884
- DAip1 (WD40 repeat-containing protein): located in, IDA PMID:28074884
- fia (actin domain-containing protein): located in, IDA PMID:28074884; IEA

GO term: intranuclear rod
A macromolecular fiber consisting of actin and cofilin that is formed in the nucleus as a consequence of chemical or mechanical stress conditions.
Identifier: GO:0061836
Synonyms: intranuclear actin rod
Parent terms: is a supramolecular fiber
